groups
Homo sapiens, Harmonizome dataset GeneRIF Biological Term Annotations

Set type: biological term
Association: gene-biological term associations from literature-supported statements describing functions of genes
Measurement: association by literature curation

Genes (698):
TSN, ITGA4, GSTP1, NFATC1, PRMT1, TP53, ABCC2, GDNF, ICAM2, APOA5, MECP2, CXCR4, PGR, ALDH1A1, ARG1, POLG, SPINK5, GABBR1, CES2, MFAP4, GGH, EGF, HSPA1B, CHRNA5, FAP,
CCN6, CYP27B1, INHBC, SLPI, PRKDC, IGFBP1, DGCR8, ANKK1, MTHFR, SOCS3, TNFRSF8, GABRB2, NR1I2, EGR4, MUC6, CXCR2, IL33R, CDKN2B, ADAMTS18, JMJD7-PLA2G4B, ADM, PLA2G7, BRCA1, NUDT1, SLC6A4,
MBNL1, MBL2, PCDH7, HMGCL, BIRC5, IL6, ITGB7, PAX6, ENPP1, DNASE1L1, UGT1A1, MIR342, FUT4, ERCC2, BMI1, IL1A, DBH, ADH1B, IMPA2, TARBP1, RNASE2, EGFR, PLA2G12A, CRP, KLK3,
IL12A, MTNR1B, ADRB3, TARBP2, VHL, IGF1, ZAP70, HGF, EPO, VKORC1, TRAF1, PIK3CA, CCDC170, RETN, SERPINB3, NPY, SLC26A4, ICAM3, PROC, CD46, MYLIP, L1TD1, GFAP, ACAP1, FOXM1,
KDM5B, BMP7, FMO3, TGFB1, MRPS30, TCF7L2, NOG, PTGS2, CTLA4, IDH1, IL23R, INHBA, H3-4, TYMP, MPO, QSOX1, CYP3A4, POR, ORM1, SHC1, FCN3, GNAL, CHKB, NFE2L2, GNB3,
SULF1, ALOX12, NPPB, RAET1E, FMR1, PROM2, IL2, HLA-E, SLC44A2, FANCC, SERPINB5, KISS1, CXCL12, FGFR3, CDH1, SHBG, SERPINE1, NFKB1, CD207, CXCL10, PLA2G3, CYP2D6, RET, ZFP36L2, NEFH,
F2, PTGDR, HTR1B, SPN, MFGE8, NEU3, TIMP1, CTSD, APOH, ACVR2A, GCG, WAS, WIPF1, MC4R, ERG, BAX, IAPP, LPL, VIM, ELF3, AGO1, RARRES2, TLR4, EIF4E, RAET1L,
GSTO1, CCR7, MUTYH, LPA, CYP2E1, UCP2, LHB, NANOG, BCL2, ACAN, AQP1, OLR1, HTRA3, GPR119, TPH1, CYP2C8, IL17A, ICOS, SNCA, BMP2, CYP19A1, LCT, EFEMP1, CDKN2A, NKX2-3,
PLA2G5, CBR3, CYBRD1, SBDS, FN1, CDCA7L, RLN1, CFH, ABCG2, MEFV, CYP4F2, SLC19A1, MMP7, IL10, AFP, FAAH, IGFBP2, DCK, KDR, RASSF1, STRA8, AP1M2, DIABLO, STAT4, MUC5B,
KCNJ11, TNNI3, CISD1, IRF4, CCN2, JAG1, ABCC11, EPAS1, ARMS2, PBX4, ATF2, MIR21, CHI3L1, KIR2DL5A, RNLS, BCHE, ASXL1, CXCL8, CCND1, CYP2C9, SLC22A4, LRRK2, SERPINH1, LMNA, GJB2,
HP, ADIPOQ, RUNX1, ALB, MAOA, IL1RN, CHRNA4, TNFAIP3, RHD, RBP4, ATXN2, WT1, CHGA, IL5RA, CD34, ULBP3, AGTR2, HLA-DQB1, PGF, TNFRSF11B, FGG, THBD, PRNP, CNR1, UGT2B7,
BGLAP, FABP2, TOR1A, SERPINA12, C3, EIF5A2, CA9, AVPR1A, CLU, CTSB, CCR2, F5, PODXL, HOXA10, MMP1, AKAP10, ITGAM, SLC14A1, CYP3A7, FTL, SOD1, HLA-G, MIR205, MEF2A, INHBB,
BAALC, AVP, HIF1A, ABO, GCKR, MUC16, CILP2, APP, TNFRSF1B, OGG1, GPX3, LILRB1, IL5, PROK1, MAL2, GABRB1, ARHGDIA, CNTNAP2, COLEC12, MIR146B, ABCB11, G6PD, IL18BP, CACNA1A, GALE,
SLC22A5, ANGPTL4, FOXP3, CPB2, ANXA5, APOA1, AKT1, ANGPT2, CYP11B2, DUX4L1, ACTB, ALOX15, ERBB4, CACNA1C, BDNF, TPH2, APOBEC3G, TNFSF13B, XRCC1, PEPD, RELA, LEPR, SORD, AMELY, FADS1,
VEGFA, GNMT, FNDC5, ABCA4, IL4, EIF4G1, CTSH, PTPN2, F8, MME, ITGA2, ACTG1, CDKN1B, PTK2, EP300, HERC1, CYP17A1, CCN5, CFTR, CETP, SOX2, TIMP3, AQP4, HFE, FADS2,
PCNA, ANG, CD44, GIGYF2, PICK1, HDAC6, LEP, NOS2, TYRO3, NKX2-5, CD209, CYP1A2, SOD2, TLR2, S100B, UGCG, SNAP25, KRAS, KCNQ1, CYP2A13, HDAC2, EFNA1, MICA, GH1, FLT1,
TNFSF13, HTR6, MS4A1, NTRK1, POU5F1, TYMS, COL1A1, NQO1, FCN2, GABRB3, HBB, SCARB1, CST8, SIRT1, CHRM2, PTEN, FCGR2A, GATA3, XRCC4, ANGPT1, CNNM2, IDH2, TNFRSF11A, APOC1, MIR16-1,
KCNJ8, HSPD1, CYBA, CYP2B6, SPINK1, MIR221, PINK1, FGF2, ARL15, STH, NCOA1, CHRNA3, TGFBR3, PPARA, DNASE1L2, ADRB2, PARP1, MMP3, CCR5, IMPDH1, LAMB1, GSTM3, VWF, MAOB, CD28,
ENG, IL23A, CCNE1, CHRNB4, HLA-DRB1, MET, ACE, DTNBP1, HLA-C, F11, MOK, DNASE1, MUC5AC, PEAR1, SETD7, GAST, IRF7, KMT2A, CYP21A2, SOCS1, MUC2, MIR181A1, IMPDH2, CYP1A1, CASP8,
ADAM12, CHEK1, TNFSF12, CEBPA, COMT, MKI67, GCK, CIITA, PCGEM1, GALNT9, INSL5, THAP1, TLR9, DPYD, FCAR, SORL1, ANK1, CRISPLD2, IL2RA, VDR, IRS1, MYOC, CXCR3, IRF6, CDSN,
TEK, PON1, MSH2, ADTRP, INS, MGMT, CYP2R1, PRSS8, LIPC, ESR1, WNT3, TNFSF11, AGO2, PRG3, SCN1A, TIMP2, ACTN3, MC2R, HCRT, GLO1, XIAP, TOP1, PRKRA, HBA1, MLH1,
XPA, CCR6, DEFA3, POMC, XRCC6, HJV, COL18A1, CACNA1G, EPHB4, GALT, SLC16A1, PPARG, NCAN, IGF2, CYP2A6, APEX1, HSPA1A, PTCH1, SIRT6, CCL2, PER1, GSTT1, SLC40A1, DRD3, PLA2G10,
ALOX15B, ERCC1, DLGAP5, TERC, RNASE1, CXCL9, ICAM1, IL1R2, HAMP, NPPA, AKR1C3, GOT2, HLA-DPA1, MIR222, FLT3, AR, COL11A2, TBXA2R, AGA, SLC12A3, EDN1, MYC, VPS35, CHEK2, P2RY12,
HTR2A, UTS2, SREBF1, LALBA, AQP3, AGTR1, IFNLR1, CST9L, AGT, HHEX, MTRR, CYP2C19, SELE, ITGB3, FCGR3A, UCP3, EPHA2, MMP2, GABRA4, CFB, HTRA1, TAS2R38, TERT, SLCO1B1, CPT1B,
DRD2, BCL6, CYCS, LTA, DEFA1, HSPA4, NRG1, IRF5, LTF, CALCA, CAV1, GPX1, HLA-DPB1, ESR2, BRCA2, LDLR, CDH13, ERBB2, MAPT, CCN4, MERTK, STAT3, PLA2G2A, CES1, DNASE2,
G6PC2, GHRL, HLA-DQA1, IL33, MIR15A, ST3GAL4, FTO, CD38, FOXO3, PTX3, ABCA1, SPP1, PTPN22, CASP3, TFR2, MIF, MMP9, HLA-B, NF1, CCL5, HLA-A, ODC1, IL18, MCAM, ADAMTS13,
MC1R, CD40, COL3A1, VCAM1, ABCB1, CD40LG, DRD4, HDAC4, NAT2, TTPA, MTOR, BRAF, AXL, APOE, ARHGAP45, IL1B, FUT9, LEPQTL1, IL10RB, FAS, BMP4, GSTA1, PRKN, IKBKB, GSTM1,
IFNG, CREM, TTR, NOS3, PHF2, CLCNKB, PLA2G4A, DRD1, TNF, TTN, PDHA1, AHR, IL12B, CYP3A5, INSIG2, HOXD9, IGFBP3, FASN, CPLX2, HNRNPK, INHA, ADARB1, ESRP1
